# Variola virus DNA polymerase (gene: E9L)

Organism: Homo sapiens
Source: Enrichr library Virus-Host PPI P-HIPSTer 2020
Set type: human proteins that interact, or are predicted to interact, with a virus or viral protein
Resource: http://phipster.org/

Genes (66):
ABI1, AHCY, APP, ARHGEF11, ARRB2, ATM, B2M, BAG3, BRCA1, CD8A, CDK2, CSNK2A1, CTNNB1, CUL3, DOT1L, EGFR, ELAVL1, EP300, ESR1, EVL, EZR, FASLG, FN1, GRB2, GSK3B,
HSP90AA1, HSPA4, HSPA8, ITGA4, LILRB1, MEX3C, MSN, NDUFA9, NPM1, PAN2, PDE4D, PFAS, PIK3R1, PSMD1, PSMD4, RAD23B, SFN, SIRT1, SQSTM1, SRC, SRPK2, STAT1, STAT3, SUMO1, TAP2,
TARS1, TP53, TRIB3, TRIM28, UBC, UBD, VARS1, VCAM1, VCP, WASF1, YWHAB, YWHAE, YWHAG, YWHAH, YWHAQ, YWHAZ
